intermediate filament bundle assembly
Caenorhabditis elegans, Gene Ontology annotations

The formation of the bundles of intermediate filaments. Intermediate filament-associated proteins (IFAPs) cross-link intermediate filaments with one another, forming a bundle or a network, and with other cell structures, including the plasma membrane. The organization of intermediate filaments and their supportive function in various cells types depends in large part on their linkage to other cell structures via IFAPs.

Identifier: GO:0045110
Parent terms: is a cellular component assembly; is a intermediate filament organization
Aspect: biological process
Evidence codes: IBA biological aspect of ancestor; IMP mutant phenotype

Genes annotated directly (2):
- F35A5.1 (Titin-like): involved in, IBA
- bbln-1 (Bublin coiled-coil protein): involved in, IMP PMID:33857431
